PMC10339815-DataSheet 1.xlsx-Table S2-Supplemental Materials Table S2 Differentially Expressed DDR-related mRNA DDR1
Homo sapiens, Enrichr library Rummagene kinases

Study: PMC10339815
Set type: gene sets mined from supplementary tables of open-access papers
Resource: https://rummagene.com/

Genes (135):
ACTL6A ACTR5 ANKLE1 ASCC3 ATR AUNIP BARD1 BCL7A BLM BRCA1 BRCA2 BRIP1 BTG2 CDC45 CDC7 CDCA5 CDK1 CDK2 CENPS CENPS-CORT CGAS CHAF1A CHAF1B CHEK1 CHEK2
CLSPN DCLRE1A DCLRE1B DDX11 DDX11L8 DDX12P DNA2 DPF1 DTL DTX3L EME1 ESCO2 EXO1 EYA4 FAAP24 FAM111A FANCA FANCB FANCC FANCD2 FANCF FANCG FANCI FANCL FANCM
FEN1 FGF10 FIGNL1 FOXM1 GEN1 GINS2 GINS4 HELB HMGA2 HSF2BP KAT2A KAT2B KIF22 KMT5C LIG1 MC1R MCM2 MCM3 MCM4 MCM6 MCM7 MCM8 MCMDC2 MGME1 MMS22L
MRGBP MSH2 MSH5 NEIL2 NEIL3 NSD2 PALB2 PARP9 PARPBP PCLAF PCNA PIF1 POLA1 POLD1 POLD3 POLE POLE2 POLG2 POLQ PRKCG PRKDC PTTG1 PTTG2 PTTG3P RAD18
RAD21 RAD51 RAD51AP1 RAD51D RAD54B RAD54L RBBP8 RECQL4 RFC3 RFC4 RFC5 RFWD3 RIF1 RMI1 RMI2 RNASEH2A RUVBL1 TAF2 TAF4 TICRR TIMELESS TONSL TOPBP1 TRAIP TRIP13
TRRAP TTF2 UBE2T UHRF1 USP43 WDHD1 XRCC2 XRCC3 YEATS4 ZRANB3
